Organism: Homo sapiens
Source: Enrichr library Rummagene signatures
Set type: gene sets mined from supplementary tables of open-access papers
Resource: https://rummagene.com/

Labelled down (170):
ARHGEF11, DGUOK, KIAA0753, ABI1, CTBP2, ARRDC1, RNH1, TAF6, DDIT3, CLCC1, ARHGAP17, DHRS1, MORF4L2, POLR2J, BCAT2, DNAJB12, HNRNPCL1, PTGR1, TBC1D14, ZMYND8, ABCF3, SLC35E2B, GSN, POLR2J3, ANKRD10,
SPG21, HNRNPCL4, INF2, PHKG2, PSPH, GALNT4, KHDC4, ARL16, MBP, MPDU1, PABIR2, NUDT13, PXK, POLR2J2, RELL2, RASA4B, MPPE1, MAN2C1, APTX, FANCA, ITGA6, KCTD20, TCF7L2, CCDC66, DCTN3,
ZSCAN26, MSLN, DPAGT1, PTGR2, LRRC14, HNRNPC, S100A13, ITGB3BP, TRIT1, BSG, COMMD7, METTL25B, NF2, POC1B, MATCAP1, GLCE, STARD3, POMT1, TRAPPC2L, VPS26C, TCTN3, CYB5R5, TSC1, LARGE2, FN1,
TCF3, TPTEP2-CSNK1E, TUT7, QTRT1, CDK16, FLNB, USO1, CSNK1E, ZNF446, TCF12, PPIL2, ELMOD3, REPS1, POC1B-GALNT4, DCUN1D2, DNMT3B, EIF4A2, PDLIM7, STAU1, ADGRG1, ANKHD1-EIF4EBP3, BBS2, SUGP2, FAM193B, RSKR,
NDEL1, LSR, VPS28, IFT20, DCTD, POLM, ABCD4, MINK1, SLK, WSB1, APLP2, UAP1, WDR90, FBXL12, PNISR, EPB41L1, SLC35E2A, GPS1, POLB, TPGS2, DPH2, TP53I11, IRAK4, GALT, TPRKB,
CTNND1, EI24, LZTR1, HNRNPCL2, DET1, RPS24, MTMR3, RPS6KC1, MTG2, DALRD3, EPB41, PORCN, SIRT2, BRD9, CPT1B, EIF2B5, NFIA, FGFR1, MLPH, SLC37A2, NGRN, IP6K2, RASA4, EIF1AD, NEIL1,
RPAIN, SLC3A2, ABCB8, SCRIB, GTPBP3, CFAP410, EIF4G3, ESRP1, ANKHD1, FLNA, PIGO, GSE1, GEN1, SDR39U1, KIF13A, LYRM1, ZNF146, AKNAD1, PPM1K, ARMH4

Set: PMC9674345-elife-82006-supp2.xlsx-ESRP2 OL With HCT116-Supplementary File 2 List Of Alternative Splicing Targets Both In ESRP2 Knocking Down LNCaP Line And HCT116 EpCAMhi Lo Filtered By ΔPSI 0 1
Study: PMC9674345
